Organism: Homo sapiens
Source: Human Phenotype Ontology gene annotations

Genes with this phenotype in their diseases (4):
- GPR35 (G protein-coupled receptor 35): Primary sclerosing cholangitis (ORPHA:171, frequent)
- MST1 (macrophage stimulating 1): Primary sclerosing cholangitis (ORPHA:171, frequent)
- SEMA4D (semaphorin 4D): Primary sclerosing cholangitis (ORPHA:171, frequent)
- TCF4 (transcription factor 4): Primary sclerosing cholangitis (ORPHA:171, frequent)

Further genes annotated to more specific terms (53):
ABCD1, ARSA, ARVCF, ATP13A2, ATRX, BCR, CFAP43, COMT, CRKL, DACT1, DDHD2, DMPK, DSTYK, EIF2AK2, EXT2, FA2H, FGFR3, FLVCR1, FMR1, FUZ, GABBR1, GLA, GP1BB, HIRA, HPS6,
HPSE2, HTRA1, ISL1, JMJD1C, KY, LRIG2, LRRC7, MAPK1, NOP56, PLP1, PSAP, RREB1, RTN2, SALL1, SCN4A, SEC24C, SI, SLC44A1, SLC9A6, TBCD, TBX1, TP63, UBAP1, UFD1, VANGL1,
VCP, ZEB2, ZFYVE26

Phenotype: Abnormal large intestine physiology
A functional anomaly of the large intestine.
Identifier: HP:0012700
Parent terms: is a Abnormality of digestive system physiology
Child terms with annotated genes: Bowel incontinence (51); Bowel urgency (2); Tenesmus (1)
